# regulation of neuronal synaptic plasticity

Organism: Canis lupus familiaris
Source: Gene Ontology annotations
Aspect: biological process
Evidence codes: IBA biological aspect of ancestor; IEA electronic annotation

A process that modulates neuronal synaptic plasticity, the ability of neuronal synapses to change as circumstances require. They may alter function, such as increasing or decreasing their sensitivity, or they may increase or decrease in actual numbers.

Genes annotated directly (3):
- NCDN (neurochondrin): involved in, IBA; IEA
- ARC (activity regulated cytoskeleton associated protein): involved in, IBA; IEA
- ACP4 (acid phosphatase 4): involved in, IBA; IEA

Genes annotated directly: involved in, IBA (8):
CAMK2A, CAMK2B, CAMK2D, CAMK2G, MAPKAPK2, MAPKAPK3, MAPKAPK5, VGF

Genes annotated directly: involved in, IEA (5):
NSMF SYP CHRD NOG JPH3

Further genes annotated to more specific terms (16):
SYNGR1, GRIK2, SHISA6, SHISA7, SYNPO, NEURL1, SHISA8, RAB3A, SHANK3, FXR1, FMR1, SYAP1, SHISA9, FXR2, RAB5A, CLN3

Identifier: GO:0048168
Parent terms: is a regulation of synaptic plasticity
Child terms with annotated genes: regulation of long-term neuronal synaptic plasticity (8); regulation of short-term neuronal synaptic plasticity (9)
